Relations of Homo sapiens LBX1 in curated interaction databases, through Pathway Commons

LBX1 interacts with ACTB (HPRD) [PMID 11078522]; ACTL6A (HPRD) [PMID 11078522, 12665591]; AIPL1 (IntAct/BioGRID) [PMID 32296183]; ARID1A (HPRD) [PMID 12665591]; ASCC3 (HPRD) [PMID 17000644]; ATXN2 (HPRD) [PMID 17000644]; ATXN2L (HPRD) [PMID 17000644]; CLK3 (HPRD) [PMID 17000644]; DDB2 (HPRD) [PMID 17000644]; DES (IntAct/BioGRID) [PMID 32296183]; E2F1 (HPRD) [PMID 17255939]; E2F4 (HPRD) [PMID 17255939]; E2F5 (HPRD) [PMID 17255939]; EFEMP2 (IntAct/BioGRID) [PMID 32296183]; EIF5A (IntAct/BioGRID) [PMID 32296183]; FAM221B (IntAct/BioGRID) [PMID 32296183]; FAM98A (HPRD) [PMID 17000644]; FAM9B (IntAct/BioGRID) [PMID 32296183]; HDAC3 (HPRD) [PMID 17255939]; IQGAP1 (IntAct/BioGRID) [PMID 32296183]; KANK2 (IntAct/BioGRID) [PMID 32296183]; KAT5 (HPRD) [PMID 17255939]; KIF5B (IntAct/BioGRID) [PMID 32296183]; KIFC3 (IntAct/BioGRID) [PMID 32296183]; KRTAP5-6 (IntAct/BioGRID) [PMID 32296183].
LBX1 interacts with KRTAP9-2 (IntAct/BioGRID) [PMID 32296183]; LEFTY2 (HPRD) [PMID 12665591]; LRPAP1 (HPRD) [PMID 17000644]; MAB21L3 (IntAct/BioGRID) [PMID 32296183]; MCAT (HPRD) [PMID 17000644]; MEIS1 (HPRD) [PMID 17000644]; MLLT1 (HPRD) [PMID 12665591]; NCOR2 (HPRD) [PMID 17000644]; NUFIP2 (HPRD) [PMID 17000644]; OGDH (HPRD) [PMID 17000644]; PBRM1 (HPRD) [PMID 11078522]; PBXIP1 (HPRD) [PMID 17000644]; PHF1 (IntAct/BioGRID) [PMID 32296183]; PML (HPRD) [PMID 17000644]; PRPF31 (IntAct/BioGRID) [PMID 32296183]; QRICH1 (IntAct/BioGRID) [PMID 32296183]; RBL2 (BioGRID) [PMID 16600870]; RBM33 (HPRD) [PMID 17000644]; RLF (HPRD) [PMID 17000644]; SMAD9 (HPRD) [PMID 15231748]; SMARCA2 (BioGRID/HPRD) [PMID 11078522, 12200431, 17255939, 31753913]; SMARCA4 (HPRD) [PMID 11078522, 11988099, 17255939]; SMARCB1 (HPRD) [PMID 11078522, 12665591]; SMARCC1 (HPRD) [PMID 11078522, 12665591, 17255939]; SMARCC2 (HPRD) [PMID 11078522, 12665591].
LBX1 interacts with SMARCD1 (HPRD) [PMID 11078522, 12665591]; SMARCD2 (HPRD) [PMID 12665591]; SMARCE1 (HPRD) [PMID 11078522]; STAT3 (HPRD) [PMID 17255939]; SUMO2 (HPRD) [PMID 17000644]; TBCEL (IntAct/BioGRID) [PMID 32296183]; TMEM252 (IntAct/BioGRID) [PMID 32296183]; TOMM40 (HPRD) [PMID 17000644]; TSR1 (HPRD) [PMID 17000644]; TSSK3 (IntAct/BioGRID) [PMID 32296183]; UBTFL1 (IntAct/BioGRID) [PMID 32296183]; WNK3 (IntAct/BioGRID) [PMID 32296183]; ZNF483 (IntAct/BioGRID) [PMID 32296183].